Disease: congenital myasthenic syndrome 15
Species: Danio rerio
Database: Alliance of Genome Resources disease annotations
Description: A congenital myasthenic syndrome characterized by onset of progressive fatigable proximal muscle weakness in childhood that has material basis in compound heterozygous mutation in the ALG14 gene on chromosome 1p21.
Identifier: DOID:0110658
Synonyms: CMS15; CMSWTA; congenital myasthenic syndrome 15 without tubular aggregates; congenital myasthenic syndrome without tubular aggregates
Parent terms: is a autosomal recessive disease; is a congenital myasthenic syndrome
Evidence codes: IEA electronic annotation

Associated genes (1):
- alg14 (ALG14 UDP-N-acetylglucosaminyltransferase subunit): implicated via orthology, IEA based on ALG14 (Hsa)
